microRNA set: regulation of voltage-gated calcium channel activity (GO:1901385)
Species: Mus musculus
Database: miEAA, GO Annotations indirect mature

microRNAs (36):
- mmu-let-7b-5p
- mmu-miR-128-3p
- mmu-miR-136-5p
- mmu-miR-148a-3p
- mmu-miR-148b-3p
- mmu-miR-152-3p
- mmu-miR-15a-5p
- mmu-miR-17-5p
- mmu-miR-1896
- mmu-miR-190a-5p
- mmu-miR-19b-3p
- mmu-miR-205-5p
- mmu-miR-210-3p
- mmu-miR-301b-3p
- mmu-miR-3065-5p
- mmu-miR-31-5p
- mmu-miR-340-5p
- mmu-miR-344d-3p
- mmu-miR-344e-3p
- mmu-miR-410-3p
- mmu-miR-450b-5p
- mmu-miR-452-5p
- mmu-miR-466d-5p
- mmu-miR-466f
- mmu-miR-466h-5p
- mmu-miR-466i-5p
- mmu-miR-466j
- mmu-miR-466k
- mmu-miR-466l-5p
- mmu-miR-466m-5p
- mmu-miR-466n-5p
- mmu-miR-669f-3p
- mmu-miR-669m-5p
- mmu-miR-692
- mmu-miR-712-5p
- mmu-miR-7b-5p
